# NAD transmembrane transporter activity (GO:0051724)

Organism: Mus musculus
Source: miEAA, GO Annotations indirect mature

microRNAs (21):
- mmu-miR-804
- mmu-miR-466i-3p
- mmu-miR-759
- mmu-miR-706
- mmu-miR-181a-5p
- mmu-miR-876-5p
- mmu-miR-329-3p
- mmu-miR-363-5p
- mmu-miR-298-5p
- mmu-miR-1199-5p
- mmu-miR-1192
- mmu-miR-665-3p
- mmu-miR-709
- mmu-miR-362-3p
- mmu-miR-139-5p
- mmu-miR-1195
- mmu-miR-3082-5p
- mmu-miR-3089-5p
- mmu-miR-495-3p
- mmu-miR-5135
- mmu-miR-703
